Organism: Gallus gallus
Source: Gene Ontology annotations
Aspect: biological process
Evidence codes: IBA biological aspect of ancestor; IEA electronic annotation; ISS sequence or structural similarity

Genes annotated directly (3):
- DCT (dopachrome tautomerase): involved in, IBA; IEA; ISS
- OCA2 (OCA2 melanosomal transmembrane protein): involved in, IEA
- SLC45A2 (solute carrier family 45 member 2): involved in, IBA; IEA

GO term: melanin biosynthetic process from tyrosine
The chemical reactions and pathways resulting in the formation of melanin from other compounds, including tyrosine.
Identifier: GO:0006583
Synonyms: melanin anabolism from tyrosine; melanin formation from tyrosine; melanin synthesis from tyrosine
Parent terms: is a melanin biosynthetic process
